GO term: demethylation
Species: Aspergillus nidulans FGSC A4
Database: Gene Ontology annotations
Description: The process of removing one or more methyl groups from a molecule.
Identifier: GO:0070988
Parent terms: is a metabolic process
Aspect: biological process
Evidence codes: IEA electronic annotation

Genes annotated directly (1):
- ANIA_06424 (uncharacterized protein): involved in, IEA
